Organism: Macaca mulatta
Source: Gene Ontology annotations
Aspect: biological process
Evidence codes: IEA electronic annotation

Genes annotated directly (1):
- TENT2 (terminal nucleotidyltransferase 2): involved in, IEA

GO term: negative regulation of miRNA catabolic process
Any process that stops, prevents or reduces the frequency, rate or extent of miRNA catabolic process.
Identifier: GO:2000626
Synonyms: negative regulation of microRNA catabolic process
Parent terms: is a negative regulation of RNA catabolic process; is a regulation of miRNA catabolic process; is a negative regulation of miRNA metabolic process
Regulates: negatively regulates miRNA catabolic process
